cellular response to resveratrol (GO:1904639)
Homo sapiens, miEAA, GO Annotations mature

microRNAs (1):
hsa-miR-21-5p
